Organism: Homo sapiens
Source: Harmonizome dataset GO Biological Process Annotations 2025
Set type: biological process
Association: gene-biological process associations from curated gene annotations
Measurement: association by literature curation

Genes (136):
- ADCK1 (aarF domain containing kinase 1)
- AFG1L (AFG1 like ATPase)
- AGTPBP1 (ATP/GTP binding carboxypeptidase 1)
- AIFM1 (apoptosis inducing factor mitochondria associated 1)
- AIFM2 (AIF family member 2, ferroptosis suppressor)
- AKT3 (AKT serine/threonine kinase 3)
- ATAD3A (ATPase family AAA domain containing 3A)
- ATAD3B (ATPase family AAA domain containing 3B)
- ATAD3C (ATPase family AAA domain containing 3C)
- ATP2A1 (ATPase sarcoplasmic/endoplasmic reticulum Ca2+ transporting 1)
- ATP7A (ATPase copper transporting alpha)
- BAX (BCL2 associated X, apoptosis regulator)
- BCL2A1 (BCL2 related protein A1)
- BCL2L1 (BCL2 like 1)
- BCS1L (BCS1 ubiquinol-cytochrome c reductase complex chaperone)
- BID (BH3 interacting domain death agonist)
- BIK (BCL2 interacting killer)
- BNIP3 (BCL2 interacting protein 3)
- BNIP3L (BCL2 interacting protein 3 like)
- CAV2 (caveolin 2)
- CEP89 (centrosomal protein 89)
- CHCHD10 (coiled-coil-helix-coiled-coil-helix domain containing 10)
- CHCHD2 (coiled-coil-helix-coiled-coil-helix domain containing 2)
- CHCHD3 (coiled-coil-helix-coiled-coil-helix domain containing 3)
- CHCHD4 (coiled-coil-helix-coiled-coil-helix domain containing 4)
- CHCHD7 (coiled-coil-helix-coiled-coil-helix domain containing 7)
- CLPP (caseinolytic mitochondrial matrix peptidase proteolytic subunit)
- CLUH (CLUH binding protein of NUMT mRNA)
- COX7A1 (cytochrome c oxidase subunit 7A1)
- COX7A2 (cytochrome c oxidase subunit 7A2)
- COX7A2L (cytochrome c oxidase subunit 7A2 like)
- CXADR (CXADR cell adhesion molecule)
- DNAJA3 (DnaJ heat shock protein family (Hsp40) member A3)
- DNM1L (dynamin 1L)
- FANCG (FA complementation group G)
- FIS1 (fission, mitochondrial 1)
- FUNDC1 (FUN14 domain containing 1)
- GABPB1 (GA binding protein transcription factor subunit beta 1)
- GBA1 (glucosylceramidase beta 1)
- GDAP1 (ganglioside induced differentiation associated protein 1)
- GSK3B (glycogen synthase kinase 3 beta)
- HAX1 (HCLS1 associated protein X-1)
- HIGD1A (HIG1 hypoxia inducible domain family member 1A)
- HIGD1B (HIG1 hypoxia inducible domain family member 1B)
- HIGD1C (HIG1 hypoxia inducible domain family member 1C)
- HIGD2A (HIG1 hypoxia inducible domain family member 2A)
- HIGD2B (HIG1 hypoxia inducible domain family member 2B)
- HOOK2 (hook microtubule tethering protein 2)
- HSD17B10 (hydroxysteroid 17-beta dehydrogenase 10)
- HSPD1 (heat shock protein family D (Hsp60) member 1)
- HTRA2 (HtrA serine peptidase 2)
- IFIT2 (interferon induced protein with tetratricopeptide repeats 2)
- LETM1 (leucine zipper and EF-hand containing transmembrane protein 1)
- LETM2 (leucine zipper and EF-hand containing transmembrane protein 2)
- LETMD1 (LETM1 domain containing 1)
- LONP1 (lon peptidase 1, mitochondrial)
- LRIG3 (leucine rich repeats and immunoglobulin like domains 3)
- LRRK2 (leucine rich repeat kinase 2)
- MCL1 (MCL1 apoptosis regulator, BCL2 family member)
- MED12 (mediator complex subunit 12)
- MEF2A (myocyte enhancer factor 2A)
- MFF (mitochondrial fission factor)
- MFN1 (mitofusin 1)
- MFN2 (mitofusin 2)
- MGME1 (mitochondrial genome maintenance exonuclease 1)
- MIEF2 (mitochondrial elongation factor 2)
- MIGA1 (mitoguardin 1)
- MIGA2 (mitoguardin 2)
- MIURF (mitochondrial elongation factor 1 upstream open reading frame)
- MPV17 (mitochondrial inner membrane protein MPV17)
- MSTO1 (misato mitochondrial distribution and morphology regulator 1)
- MTFP1 (mitochondrial fission process 1)
- MTFR1 (mitochondrial fission regulator 1)
- MTFR1L (mitochondrial fission regulator 1 like)
- MTFR2 (mitochondrial fission regulator 2)
- MTM1 (myotubularin 1)
- MTX1 (metaxin 1)
- MTX2 (metaxin 2)
- MTX3 (metaxin 3)
- MUL1 (mitochondrial E3 ubiquitin protein ligase 1)
- MYH14 (myosin heavy chain 14)
- NANOS3 (nanos C2HC-type zinc finger 3)
- NIPSNAP2 (nipsnap homolog 2)
- NME3 (NME/NM23 nucleoside diphosphate kinase 3)
- NOA1 (nitric oxide associated 1)
- NUBPL (NUBP iron-sulfur cluster assembly factor, mitochondrial)
- OMA1 (OMA1 zinc metallopeptidase)
- PARK7 (Parkinsonism associated deglycase)
- PARP1 (poly(ADP-ribose) polymerase 1)
- PHB1 (prohibitin 1)
- PHB2 (prohibitin 2)
- PID1 (phosphotyrosine interaction domain containing 1)
- PINK1 (PTEN induced kinase 1)
- PISD (phosphatidylserine decarboxylase)
- PLD6 (phospholipase D family member 6)
- PLSCR3 (phospholipid scramblase 3)
- PNPT1 (polyribonucleotide nucleotidyltransferase 1)
- PPARGC1A (PPARG coactivator 1 alpha)
- PRDX3 (peroxiredoxin 3)
- PRKCA (protein kinase C alpha)
- PRKN (parkin RBR E3 ubiquitin protein ligase)
- PTCD2 (pentatricopeptide repeat domain 2)
- PYROXD2 (pyridine nucleotide-disulphide oxidoreductase domain 2)
- RAB29 (RAB29, member RAS oncogene family)
- RAB32 (RAB32, member RAS oncogene family)
- RAB38 (RAB38, member RAS oncogene family)
- RAB5IF (RAB5 interacting factor)
- RCC1L (RCC1 like)
- RHOT1 (ras homolog family member T1)
- RHOT2 (ras homolog family member T2)
- SAMM50 (SAMM50 sorting and assembly machinery component)
- SCO2 (synthesis of cytochrome C oxidase 2)
- SIRT4 (sirtuin 4)
- SIRT5 (sirtuin 5)
- SLC25A33 (solute carrier family 25 member 33)
- SLC25A36 (solute carrier family 25 member 36)
- SLC25A4 (solute carrier family 25 member 4)
- SLC25A46 (solute carrier family 25 member 46)
- SPATA18 (spermatogenesis associated 18)
- SPATA19 (spermatogenesis associated 19)
- SSBP1 (single stranded DNA binding protein 1)
- STMP1 (short transmembrane mitochondrial protein 1)
- STOML2 (stomatin like 2)
- SUPV3L1 (Suv3 like RNA helicase)
- TERT (telomerase reverse transcriptase)
- THG1L (tRNA-histidine guanylyltransferase 1 like)
- TIMM50 (translocase of inner mitochondrial membrane 50)
- TMEM11 (transmembrane protein 11)
- TRABD (TraB domain containing)
- UCP2 (uncoupling protein 2)
- USP30 (ubiquitin specific peptidase 30)
- VPS13C (vacuolar protein sorting 13 homolog C)
- VPS13D (vacuolar protein sorting 13 homolog D)
- WASF1 (WASP family member 1)
- WDR81 (WD repeat domain 81)
- YME1L1 (YME1 like 1 ATPase)

Gene list: mitochondrion organization
A process that is carried out at the cellular level which results in the assembly, arrangement of constituent parts, or disassembly of a mitochondrion; includes mitochondrial morphogenesis and distribution, and replication of the mitochondrial genome as well as synthesis of new mitochondrial components. (Gene Ontology, GO_0007005)
Link: http://amigo.geneontology.org/amigo/term/GO:0007005
